Term: basal ganglion
Species: Homo sapiens
Database: TISSUES (Jensen lab), knowledge channel; confidence from 1 to 5
Description: Any of four deeply placed masses of gray matter (as the amygdala) in each cerebral hemisphere. Location: The basal ganglion is located deep within the cerebral hemispheres in the telencephalon region of the brain. It consists of the corpus stratium, subthalamic nucleus and the substantia nigra.
Identifier: BTO:0000235
Parent terms: is a ganglion; part of cerebral cortex
Child terms with annotated genes: substantia nigra (71); amygdala (616); corpus striatum (123); subthalamic nucleus (75)
Aspect: BrendaTissueOBO

Genes annotated directly: confidence 4, UniProtKB-RC (867):
AAGAB, ABCB8, ABCF3, ABHD5, ABLIM2, ACAT2, ACOT7, ACSF2, ACTR3B, ADAR, ADCY2, ADCY3, ADGRA2, ADGRV1, AFDN, AFTPH, AGBL4, AGPAT5, AIDA, AIF1L, AIFM3, AKAIN1, AKAP8L, ALDH1L1, ALDH4A1,
ALDH6A1, ALDH7A1, AMZ2, ANAPC4, ANGPT2, ANKRD28, ANKRD34A, ANKS1B, ANO10, ANXA6, AP1S1, APBB1, ARFGAP2, ARHGAP21, ARHGAP36, ARHGAP44, ARHGEF28, ARHGEF33, ARHGEF7, ARL13B, ARL8A, ARNT2, ARPP19, ARPP21, ASIC2,
ASMT, ASPHD2, ATIC, ATOH8, ATOSB, ATP10B, ATP13A2, ATP13A4, ATP5MC3, ATP6V1A, ATP6V1B2, ATP8A2, ATXN10, ATXN7L3, AZIN2, B3GALT2, BAIAP3, BASP1, BCAS1, BCLAF3, BCORL1, BEGAIN, BEST1, BLMH, BLTP2,
BMPR2, BRF2, BRINP3, BRSK2, BTBD10, BTBD7, BTD, BTN2A2, BUD13, C14orf132, C1orf35, C1QTNF3, C2CD4C, CA10, CACNB4, CACNG4, CADM2, CADM4, CADPS, CALB1, CALCR, CALD1, CAMKK1, CAMKK2, CAMTA2,
CANT1, CAP2, CAPZA2, CARM1, CCAR2, CCDC3, CCDC77, CCDC88A, CCN3, CCNL2, CCSER2, CCT2, CD164, CD99L2, CDC50A, CDIP1, CDK5RAP2, CELF6, CENPN, CES5A, CFAP52, CFAP91, CFC1, CFC1B, CFLAR,
CHCHD7, CHIC1, CHID1, CHMP3, CHN2, CHP2, CHRNA6, CHRNA7, CHRNB3, CINP, CKB, CLEC18A, CLIC6, CLK1, CLNS1A, CNN3, CNNM3, CNTN1, COMMD1, COPB1, COPZ1, COQ6, CORO2B, COX10, CPE,
CPEB4, CPT1C, CRELD1, CRHR2, CRTC1, CSAD, CSTPP1, CUL9, CWF19L1, CX3CR1, CYB561, CYB5D2, CYCS, CYFIP2, CYP46A1, DAOA, DAPK1, DBNDD1, DCLK2, DCTN6, DDB1, DDOST, DDX17, DDX23, DDX41,
DEAF1, DEPDC4, DGKH, DHX29, DKFZP761J1410, DMTN, DNAAF1, DNAAF4, DNAH6, DNAJA1, DNAJA2, DNAJC24, DNALI1, DNER, DNM1L, DOP1A, DPF1, DPYSL5, DRC8, DRD2, DRD5, DYNLT3, E5RGE8_HUMAN, E7EPS1_HUMAN, E9PPC7_HUMAN,
ECEL1, EFS, EGLN1, EHD3, EHHADH, EIF2AK1, EIF3F, ELOVL7, ELP3, ELP5, EMC1, EML2, EMX2, ENO2, ENTPD6, ENTREP2, EPB41L1, EPHA4, EPOR, ETV3L, ETV4, EVI2A, EVL, EXOG, EXT2,
EXTL2, FAAP20, FAM171B, FAM234A, FAM234B, FARS2, FDFT1, FDXR, FLI1, FLYWCH1, FMNL2, FN1, FOLH1, FOXJ3, FOXP2, FOXRED1, FRA10AC1, FRAS1, FRMD4A, FRMPD2, FRMPD4, FUT8, FXYD6, FYRD1, FYTTD1,
GABRA2, GABRG1, GAL3ST4, GALNT11, GALNT17, GAP43, GAPT, GARNL3, GBGT1, GDPD2, GEM, GFRA1, GFRA3, GJB1, GK5, GLTP, GM2A, GMFB, GNA14, GNG7, GNPDA2, GOLT1B, GON4L, GOT2, GPBP1,
GPI, GPR155, GPR183, GPR85, GRID1, GSDME, GSKIP, GSS, GSTM5, GTF3C3, GTPBP10, H2BC18, H3C1, H3C10, H3C11, H3C12, H3C2, H3C3, H3C4, H3C6, H3C7, H3C8, HACE1, HADHA, HAP1,
HARS1, HAUS8, HAX1, HDAC10, HEATR5B, HEBP1, HECTD2, HLA-B, HMBOX1, HMGN4, HOXA10, HOXD1, HPCAL4, HPGDS, HS3ST5, HS6ST2, HS6ST3, HSP90AB1, HSPA13, HSPBP1, HTR3A, HTR6, HTT, HYDIN, I3L0M8_HUMAN,
ICE1, IFIT5, IFNGR1, IFRD1, IFT22, IL34, IMP4, ING2, INTS3, IPO9, ITGA6, ITIH5, ITM2C, IWS1, JAKMIP1, JAZF1, JMJD1C, JMY, KALRN, KCNAB2, KCNC2, KCNE4, KCNH6, KCNIP3, KCNMA1,
KCTD1, KCTD13, KCTD18, KDSR, KIAA0319L, KIF13B, KIF19, KIF1A, KIF1B, KIF22, KIF6, KITLG, KLC4, KLF10, KLF4, KLHL9, KLK7, KRABD1, L3MBTL2, LAMP5, LANCL3, LCP1, LEF1, LGI3, LHFPL5,
LHFPL6, LHX6, LINC03122, LINGO1, LMBR1, LMBRD1, LMCD1, LMO3, LOXL1, LPAR6, LPCAT1, LRP2BP, LRRC4B, LRRC4C, LRRC7, LRRC70, LRRN3, LRTM2, LSM1, LSR, LYPD6, LZTS2, MAD1L1, MAML2, MAMLD1,
MAP1LC3A, MAP1S, MAP3K5, MAP7, MAP7D1, MAP9, MAPK10, MAPK9, MAPKAP1, MAPRE2, MAT2B, MBD6, MBP, MC4R, MCAT, MDH1, MEF2A, METTL18, METTL24, MFRP, MFSD8, MIB1, MITD1, MKKS, MLANA,
MLH1, MON2, MOSPD2, MPDZ, MPP1, MPP2, MRAP2, MRFAP1, MRPL10, MRPL11, MRTFB, MSL3, MTCH2, MTHFD1, MTHFR, MTMR7, MTMR9, MTRF1, MTURN, MYBBP1A, MYCT1, MYO16, MYO18A, NAP1L6P, NAPB,
NARS1, NCOA7, NDEL1, NDNF, NDRG2, NDRG4, NDUFS1, NDUFS3, NECAB2, NEGR1, NEIL2, NEK4, NELL1, NELL2, NEMP1, NEUROD6, NFASC, NFIB, NFIC, NGLY1, NIM1K, NIPA1, NKPD1, NLK, NME9,
NOL9, NOTO, NOVA1, NQO1, NR2E1, NRCAM, NRIP2, NSD2, NT5DC1, NTRK2, NUDT12, NUDT3, NUP93, NWD1, NXPE3, NYAP1, OAT, OLA1, OMA1, OPALIN, OPCML, OPRD1, OTUD5, OTUD6B, P2RY13,
PABPC5, PACSIN1, PAK6, PAPLN, PAQR6, PARP9, PARS2, PCCB, PCDH19, PCDH9, PCNX4, PCSK2, PDE4C, PDE4DIP, PDE8B, PDIA6, PDP1, PDPR, PDYN, PEG3, PELI3, PEX10, PEX5L, PGPEP1, PHACTR1,
PHC3, PHF2, PHF24, PHF6, PHIP, PHLPP2, PHYHIPL, PI4K2A, PI4KA, PIAS1, PIGT, PIP4P1, PKD1L2, PKIB, PLCD1, PLCD3, PLD6, PLEKHA5, PLEKHB1, PLEKHH1, PLLP, PLPPR3, PLS3, PMS2, PNKD,
PNPLA5, PNPLA8, PON2, PPFIA2, PPIA, PPIH, PPM1F, PPM1K, PPME1, PPP3CA, PPP4R3B, PRAF2, PRCC, PRDM10, PREX1, PRICKLE4, PRKAR1B, PRMT9, PRPF40B, PSD2, PSMC6, PSMD10, PTER, PTGES3, PTGS1,
PTPDC1, PTPN5, PTPRR, PUM1, PWWP3B, PYCR3, Q2LD45_HUMAN, QTRT1, RAB14, RAB24, RAB27B, RAB2B, RAB4A, RAB5A, RAB6B, RAD52, RALB, RALYL, RAP1B, RAP2A, RAP2C, RAPGEF4, RASGEF1A, RBBP6, RBM25,
RBM26, RBM4B, RBP7, RCVRN, REM1, RERG, RFC5, RGL2, RGPD8, RGS14, RGS18, RGS19, RGS3, RHOT1, RHPN2, RICTOR, RLBP1, RMDN3, RNF111, RNF13, RNF170, RNF20, RNF207, RNF208, ROM1,
RPF1, RPN1, RPS6KA5, RPS6KC1, RRAGD, RRM2B, RSL1D1, RSPO3, RTP5, RUFY2, RUNDC3A, RXRA, S100A1, S1PR1, S1PR3, SAMD9L, SARAF, SASS6, SCAMP5, SCG2, SCN3B, SCP2, SDHA, SDHC, SEC22C,
SEL1L3, SEMA4F, SEPTIN2, SEPTIN3, SEPTIN4, SERINC1, SERPINI1, SESN2, SETD3, SETDB2, SETX, SG223_HUMAN, SGIP1, SGSM3, SH3BP5L, SH3D19, SHISA5, SHISA6, SHOC2, SIAE, SIRPB1, SIRT5, SLC14A1, SLC16A4, SLC17A7,
SLC18A2, SLC22A1, SLC22A15, SLC25A12, SLC25A23, SLC25A29, SLC26A4, SLC2A3, SLC30A8, SLC35E3, SLC37A3, SLC39A12, SLC3A1, SLC4A10, SLC4A8, SLC60A1, SLC6A12, SLC7A10, SLCO1C1, SLCO2B1, SLF1, SMARCE1, SMC6, SMN1, SMN2,
SMOC1, SMOX, SNAP25, SNN, SNRPF, SNTG1, SOX14, SPHKAP, SPIDR, SPIN1, SPOCK2, SPOCK3, SPP1, SPRY2, SQSTM1, SRPRA, SRSF2, STIM2, STK25, STKLD1, STMN4, STOX1, STRIP1, STUM, STXBP6,
STYK1, SUMO1, SUN1, SUSD1, SVOP, SYBU, SYP, SYT1, SYT11, SYT3, SYT5, SYVN1, TACO1, TAF11, TAF13, TAFA1, TAFA2, TAFA5, TANGO2, TARDBP, TAX1BP1, TBC1D2, TDRD5, TDRD7, TENM2,
TESPA1, TFE3, THAP10, THEMIS, THY1, TIGD6, TIMM44, TIPE3, TLE5, TLK1, TMED10, TMEFF1, TMEM108, TMEM128, TMEM130, TMEM132C, TMEM132D, TMEM165, TMEM185B, TMEM214, TMEM220, TMEM255A, TMEM41B, TMEM47, TMIE,
TMTC3, TMX1, TNFAIP1, TNRC6B, TNS3, TOB1, TOR1A, TP53BP2, TPK1, TRAF1, TRH, TRMT10B, TRPM3, TSC2, TSNAX, TSPAN14, TSPYL2, TTC8, TUBA8, TUSC2, TVP23A, TYW1, UBE2A, UBE2E1, UBE2F,
UBE2G1, UBE4B, UBP1, UBQLN2, UFL1, ULK3, UNC5B, UPK3B, UQCRC1, USP12, USP16, USP34, USP39, USP43, USP54, UTP11, VASP, VEZT, VMA22, VPS37C, VPS8, VWA8, WDR36, WEE1, WFS1,
WNT10B, WNT4, WTAP, WWC3, WWTR1, YAF2, YIPF1, YWHAE, ZBTB33, ZC3H12B, ZCCHC9, ZDHHC8, ZDHHC9, ZFP82, ZMIZ2, ZMYND11, ZMYND8, ZNF133, ZNF138, ZNF180, ZNF195, ZNF329, ZNF34, ZNF354B, ZNF439,
ZNF442, ZNF506, ZNF584, ZNF600, ZNF611, ZNF618, ZNF620, ZNF649, ZNF658, ZNF662, ZNF664, ZNF710, ZNF721, ZNF839, ZNG1B, ZSCAN1, ZSCAN18
